Gene set: regulation of cholesterol metabolic process
Species: Homo sapiens
Database: Harmonizome dataset GO Biological Process Annotations 2015
Description: Any process that modulates the rate, frequency, or extent of cholesterol metabolism, the chemical reactions and pathways involving cholesterol, cholest-5-en-3 beta-ol, the principal sterol of vertebrates and the precursor of many steroids, including bile acids and steroid hormones. (Gene Ontology, GO_0090181)
Link: http://amigo.geneontology.org/amigo/term/GO:0090181
Set type: biological process

Genes (20):
SCAP PRKAA1 NR1H4 SREBF1 POR PEX2 FGF1 ABCG1 SEC14L2 APOB APOE SOD1 DHCR7 SERPINA12 EPHX2 LDLRAP1 ACADVL ACADL LMF1 ARV1
